Phenotype: oxidative stress resistance: decreased (hydrogen peroxide) (part 1 of 3)
Species: Saccharomyces cerevisiae S288C
Database: Saccharomyces Genome Database phenotype annotations
Parent terms: is a oxidative stress resistance: decreased

Genes whose perturbation gives this phenotype (808):
- MMS22: null, classical genetics PMID:20832724
- FRE6 (putative ferric-chelate reductase): null, homozygous diploid, competitive growth PMID:16738548
- HYM1: null, heterozygous diploid, systematic mutation set PMID:24410772
- ZTA1 (NADPH:quinone reductase): null, classical genetics PMID:17497241
- QCR8: null, homozygous diploid, competitive growth PMID:16738548; null, classical genetics, More sensitive to hydrogen peroxide after 60 min; neem leaf extract prevents sensitivity PMID:38794743
- BCP1: null, heterozygous diploid, systematic mutation set PMID:24410772
- IML1: null, classical genetics, increased sensitivity to H2O2-induced oxidative stress, similar to the GTP-restricted allele of GTPa PMID:35158208
- GAS1: null, homozygous diploid PMID:16989656
- CTK2: null, systematic mutation set PMID:11816028
- RSM19: null, homozygous diploid, competitive growth PMID:16738548; null, homozygous diploid PMID:16989656; null, systematic mutation set PMID:19638689
- MUS81: null, homozygous diploid, systematic mutation set, 1 hour treatment PMID:12077312; null, homozygous diploid, competitive growth PMID:16738548
- RMD9: null, homozygous diploid, competitive growth PMID:16738548
- KIP1: null, homozygous diploid, competitive growth PMID:16738548
- YDL199C: null, systematic mutation set PMID:11816028
- SSC1: conditional, classical genetics, permissive temperature PMID:22544056; conditional, classical genetics, permissive temperature (24°C), severely compromised growth after exposure to oxidative stress PMID:35252210; reduction of function, classical genetics, severely compromised growth after exposure to oxidative stress PMID:35252210
- SSA3: null, homozygous diploid, competitive growth PMID:16738548
- RPS15: null, heterozygous diploid, systematic mutation set PMID:24410772
- TIR1 (GPI-anchored mannoprotein): null, homozygous diploid, competitive growth PMID:16738548
- YLL032C: null, homozygous diploid, competitive growth PMID:16738548
- SSU1: null, homozygous diploid, competitive growth PMID:16738548
- NAR1: null, heterozygous diploid, systematic mutation set PMID:24410772
- CEM1: null, homozygous diploid, competitive growth PMID:16738548
- ARE1: null, homozygous diploid, competitive growth PMID:16738548
- RAD30 (DNA-directed DNA polymerase eta): null, classical genetics, YNB PMID:30366994
- BFR2: null, heterozygous diploid, systematic mutation set PMID:24410772
- PEX11: null, classical genetics, oleate-containing media (0.1%), old null cells show reduced growth relative to wt in the presence of a reactive oxygen species PMID:31273644
- NIP1: null, heterozygous diploid, systematic mutation set PMID:24410772
- HAP3: null, homozygous diploid, competitive growth PMID:16738548
- DNM1: null, homozygous diploid, competitive growth PMID:16738548
- YGR210C: null, systematic mutation set PMID:11816028
- RNA15: null, heterozygous diploid, systematic mutation set PMID:24410772
- COX12: null, homozygous diploid, competitive growth PMID:16738548
- PRP11: null, heterozygous diploid, systematic mutation set PMID:24410772
- TOG1: null, classical genetics, resistance to diamide and menadione is also decreased PMID:24998441
- TLD1: null, classical genetics, sensitivity to H2O2 is reversed by 10 mM N-acetylcysteine, an antioxidant PMID:32295440; null, classical genetics, increased sensitivity to H2O2 relative to wt PMID:39245192
- ALA1 (alanine--tRNA ligase): null, heterozygous diploid, systematic mutation set PMID:24410772
- HAC1: null, homozygous diploid, competitive growth PMID:16738548
- UBP15: null, classical genetics, decreased rate of growth on oleic acid, under conditions of oxidative stress PMID:21665945
- CDC73: null, classical genetics, slight sensitivity relative to wt; similar result in liquid media at 1 mM H2O2 PMID:38467538
- YGL218W: null, homozygous diploid PMID:16989656
- GNP1: null, classical genetics, significant decrease in colony formation in the null mutant of genes with UUC-enriched transcripts,  PMID:32053677
- APN1: null, classical genetics PMID:33108581
- NAB6 (Nab6p): null, homozygous diploid, competitive growth PMID:16738548
- PTK2: null, systematic mutation set PMID:11816028
- MNN11: null, homozygous diploid, competitive growth PMID:16738548
- COX18: null, homozygous diploid, competitive growth PMID:16738548
- LTE1: null, homozygous diploid, competitive growth PMID:16738548
- ATP11: null, homozygous diploid, competitive growth PMID:16738548
- MSM1: null, homozygous diploid, competitive growth PMID:16738548
- SAE2: null, homozygous diploid, systematic mutation set, 1 hour treatment PMID:12077312; null, homozygous diploid, competitive growth PMID:16738548
- AAT2: null, classical genetics PMID:35621265
- PAC1: null, homozygous diploid, competitive growth PMID:16738548
- LPD1: null, homozygous diploid, competitive growth PMID:16738548
- MEF1 (Mef1p): null, homozygous diploid, competitive growth PMID:16738548
- LEU4 (2-isopropylmalate synthase LEU4): null, classical genetics PMID:20955007
- GPB2: null, homozygous diploid, competitive growth PMID:16738548
- YHR210C: null, homozygous diploid, competitive growth PMID:16738548
- EOS1: null, homozygous diploid PMID:16989656; null, classical genetics PMID:17187761; null, classical genetics PMID:20146743; 1 more
- SRO9: null, classical genetics PMID:33797855
- NPR3: null, classical genetics, significant growth delay in the presence of hydrogen peroxide relative to wt both using a spot test, PMID:38416461
- MOG1: null, systematic mutation set PMID:11816028
- COQ3: null, homozygous diploid, competitive growth PMID:16738548
- YGR122C-A: null, homozygous diploid, competitive growth PMID:16738548
- MDM36: null, homozygous diploid, competitive growth PMID:16738548
- ATG32: null, homozygous diploid, competitive growth PMID:16738548
- PET123: null, homozygous diploid, competitive growth PMID:16738548
- SLM5 (asparagine--tRNA ligase SLM5): null, homozygous diploid, competitive growth PMID:16738548
- YNR068C: null, systematic mutation set PMID:11816028
- FSH3 (putative serine hydrolase): overexpression, classical genetics, growth drastically reduced relative to wt after hydrogen peroxide treatment PMID:30776074
- PRM2: null, homozygous diploid, competitive growth PMID:16738548
- STE50: null, homozygous diploid, competitive growth PMID:16738548
- YOL036W: null, systematic mutation set PMID:11816028
- RAD1 (ssDNA endodeoxyribonuclease RAD1): null, homozygous diploid, systematic mutation set, 1 hour treatment PMID:12077312; null, classical genetics PMID:33108581
- IRC19: null, homozygous diploid, competitive growth PMID:16738548; null, systematic mutation set PMID:11816028
- FPS1: null, homozygous diploid, competitive growth PMID:16738548
- LEU9: null, classical genetics PMID:20955007
- SEF1 (Sef1p): null, homozygous diploid, competitive growth PMID:16738548
- KSS1: null, classical genetics PMID:15385622
- GSP1: null, heterozygous diploid, systematic mutation set PMID:24410772
- RNY1: null, homozygous diploid, competitive growth PMID:16738548; overexpression, classical genetics PMID:19332891
- GAL1: null, homozygous diploid, competitive growth PMID:16738548
- REE1: null, homozygous diploid, competitive growth PMID:16738548
- PEP7: null, systematic mutation set PMID:19638689
- GTR2: null, classical genetics PMID:19374031; reduction of function, classical genetics, increased sensitivity to H2O2-induced oxidative stress PMID:35158208
- MSN2: null, homozygous diploid, competitive growth PMID:16738548; null, heterozygous diploid, systematic mutation set PMID:24410772; null, classical genetics PMID:27554843; 1 more
- OPI3: null, homozygous diploid, competitive growth PMID:16738548
- SMP3: null, heterozygous diploid, systematic mutation set PMID:24410772
- COX17: null, homozygous diploid, competitive growth PMID:16738548
- THR1: null, homozygous diploid, systematic mutation set, 1 hour treatment PMID:12077312
- RAD5: null, homozygous diploid, systematic mutation set, 1 hour treatment PMID:12077312; null, homozygous diploid, competitive growth PMID:16738548
- MID2: null, classical genetics PMID:15385622
- AQR1: null, homozygous diploid, competitive growth PMID:16738548
- VPS55 (Vps55p): null, systematic mutation set PMID:11816028
- RPL5: null, heterozygous diploid, systematic mutation set PMID:24410772
- SAL1: null, homozygous diploid, competitive growth PMID:16738548
- RRT1: null, homozygous diploid, competitive growth PMID:16738548
- DAM1: null, heterozygous diploid, systematic mutation set PMID:24410772
- MCK1: null, homozygous diploid, competitive growth PMID:16738548; null, systematic mutation set PMID:19638689; null, classical genetics, hydrogen peroxide hyper-sensitive PMID:40924759
- AHT1: null, homozygous diploid, competitive growth PMID:16738548
- GPX2: null, homozygous diploid, competitive growth PMID:16738548; null, heterozygous diploid, systematic mutation set PMID:24410772
- GID7: null, homozygous diploid, competitive growth PMID:16738548
- TRR1: null, classical genetics PMID:24022485; null, heterozygous diploid, systematic mutation set PMID:24410772; null, classical genetics PMID:30405153
- PET117: null, homozygous diploid, competitive growth PMID:16738548; null, classical genetics, moderate decrease in the ability to form viable colonies after hydrogen peroxide treatment PMID:27998984
- SYF1 (mRNA splicing protein SYF1): null, heterozygous diploid, systematic mutation set PMID:24410772
- FSF1 (Fsf1p): null, homozygous diploid, competitive growth PMID:16738548
- ECO1: conditional, classical genetics, semi-permissive temperature (33°C), highly sensitive to H2O2 induced oxidative stress PMID:34897432
- YBL028C: null, homozygous diploid, competitive growth PMID:16738548
- PET309: null, homozygous diploid, competitive growth PMID:16738548
- CRP1: null, homozygous diploid, competitive growth PMID:16738548
- RTC6: null, homozygous diploid, competitive growth PMID:16738548
- PDE2: null, classical genetics, elevated temperature (37°C) PMID:20558315
- PMT5: null, systematic mutation set PMID:19638689
- VPS53 (Vps53p): null, systematic mutation set PMID:11816028
- FKH1: null, homozygous diploid, competitive growth PMID:16738548; null, classical genetics PMID:22438832
- MRX21: null, homozygous diploid, competitive growth PMID:16738548
- LDB7: null, homozygous diploid, competitive growth PMID:16738548
- APM2: null, homozygous diploid, competitive growth PMID:16738548
- MST1: null, homozygous diploid, competitive growth PMID:16738548; null, systematic mutation set PMID:19638689
- MRH4: null, homozygous diploid, competitive growth PMID:16738548; null, systematic mutation set PMID:11816028
- JLP1: null, homozygous diploid, competitive growth PMID:16738548
- JID1: null, homozygous diploid, competitive growth PMID:16738548
- MCR1: null, classical genetics PMID:11420140
- GND2: null, classical genetics, More sensitive to hydrogen peroxide after 60 min; neem leaf extract prevents sensitivity PMID:38794743
- YHB1: null, classical genetics, YNB PMID:30366994
- PEX25 (Pex25p): null, homozygous diploid, competitive growth PMID:16738548
- ERG6 (sterol 24-C-methyltransferase): null, classical genetics PMID:14645222
- TAL1: null, homozygous diploid, systematic mutation set, decreased viability in high concentrations of H2O2 after exposure to low concentrations PMID:18206664
- RFA2: null, heterozygous diploid, systematic mutation set PMID:24410772
- SRM1: null, heterozygous diploid, systematic mutation set PMID:24410772
- HOG1: null, classical genetics PMID:15385622; null, homozygous diploid, competitive growth PMID:16738548; null, systematic mutation set PMID:17568771; 1 more
- GCN4: null, classical genetics PMID:18417611
- FMC1: null, homozygous diploid, competitive growth PMID:16738548; null, systematic mutation set PMID:19638689
- GZF3: null, homozygous diploid, competitive growth PMID:16738548
- MRPL16: null, homozygous diploid, competitive growth PMID:16738548
- HSP31: null, classical genetics PMID:17395014; null, classical genetics PMID:24706893
- REV1: null, classical genetics, severe growth defect and 1.5-fold decrease in the survival rate of oxidatively stressed cells PMID:32005731
- CPR4 (peptidylprolyl isomerase family protein CPR4): null, homozygous diploid, competitive growth PMID:16738548
- RRN6: null, heterozygous diploid, systematic mutation set PMID:24410772
- TDA1: null, homozygous diploid, competitive growth PMID:16738548
- CKA2: null, classical genetics PMID:28330760
- AHP1 (thioredoxin peroxidase AHP1): null, homozygous diploid, competitive growth PMID:16738548
- LIA1: null, systematic mutation set PMID:11816028
- GDA1: null, homozygous diploid, competitive growth PMID:16738548
- COQ6: null, homozygous diploid, competitive growth PMID:16738548
- SYO1 (Syo1p): null, systematic mutation set PMID:11816028
- SSK2: null, classical genetics PMID:27554843
- GRX2: null, classical genetics PMID:19166312; null, heterozygous diploid, systematic mutation set PMID:24410772
- KIP2: null, homozygous diploid, competitive growth PMID:16738548
- PET100: null, homozygous diploid, competitive growth PMID:16738548; null, systematic mutation set PMID:19638689
- OST2 (dolichyl-diphosphooligosaccharide-protein glycotransferase): null, heterozygous diploid, systematic mutation set PMID:24410772
- VMA4: null, systematic mutation set, decreased growth in 2 mM H2O2 PMID:15641941; null, homozygous diploid PMID:16989656
- ATP7: null, homozygous diploid, competitive growth PMID:16738548
- ECL1: null, classical genetics PMID:19966476
- ALK2: null, homozygous diploid, competitive growth PMID:16738548
- PPT2: null, homozygous diploid, competitive growth PMID:16738548
- URE2: null, classical genetics PMID:19777209
- CTM1: null, homozygous diploid, competitive growth PMID:16738548
- AQY1: null, classical genetics PMID:28337841
- YIL086C: null, homozygous diploid, competitive growth PMID:16738548
- RPB4: null, homozygous diploid PMID:16989656; null, systematic mutation set PMID:19638689
- VPS1: null, systematic mutation set PMID:19638689
- MMS4 (Mms4p): null, homozygous diploid, systematic mutation set, 1 hour treatment PMID:12077312; null, homozygous diploid, competitive growth PMID:16738548
- BOI1 (Boi1p): null, homozygous diploid, competitive growth PMID:16738548
- PIF1: null, classical genetics, increased sensitivity to hydrogen peroxide, menadione (0.125 mM) or diamide (2.5 mM) on plates conta PMID:20858222
- HUR1: null, systematic mutation set PMID:19638689
- ECM25 (Ecm25p): null, homozygous diploid, competitive growth PMID:16738548
- GPX1: null, classical genetics PMID:17387467; null, heterozygous diploid, systematic mutation set PMID:24410772
- PET130: null, homozygous diploid, competitive growth PMID:16738548
- GIC1: null, homozygous diploid, competitive growth PMID:16738548
- YDL068W: null, homozygous diploid, competitive growth PMID:16738548
- FRQ1: null, heterozygous diploid, systematic mutation set PMID:24410772
- PSY4: null, homozygous diploid, competitive growth PMID:16738548
- RPO41: reduction of function, classical genetics PMID:16782871
- MRPL17: null, homozygous diploid, competitive growth PMID:16738548
- ARP5: null, systematic mutation set PMID:11816028
- UME6 (DNA-binding transcriptional regulator UME6): null, homozygous diploid, competitive growth PMID:16738548
- YDR341C: null, heterozygous diploid, systematic mutation set PMID:24410772
- IRE1: null, homozygous diploid, competitive growth PMID:16738548
- PAU2: null, homozygous diploid, competitive growth PMID:16738548
- SSE1: null, homozygous diploid PMID:16989656
- RAD17: null, homozygous diploid, systematic mutation set, 1 hour treatment PMID:12077312; null, homozygous diploid, competitive growth PMID:16738548
- ALD6: null, homozygous diploid, systematic mutation set, decreased viability in high concentrations of H2O2 after exposure to low concentrations PMID:18206664
- ERG29: conditional, classical genetics, permissive temperature (25°C), oxidative stress impaired at both 25 deg C and 37 deg C PMID:23892078
- BUD20 (Bud20p): null, systematic mutation set PMID:11816028
- RPB7: null, heterozygous diploid, systematic mutation set PMID:24410772
- YBL053W: null, homozygous diploid, competitive growth PMID:16738548
- FCY21: null, homozygous diploid, competitive growth PMID:16738548
- VMA5: null, systematic mutation set, decreased growth in 2 mM H2O2 PMID:15641941
- SNF6 (Snf6p): null, systematic mutation set, fails to grow in 2 mM H2O2 PMID:15641941
- MCD4: null, heterozygous diploid, systematic mutation set PMID:24410772
- MRPL23: null, homozygous diploid, competitive growth PMID:16738548
- ALD4: null, classical genetics PMID:20955007
- RHO5: activation, classical genetics, hyper-sensitive to hydrogen peroxide induced oxidative stress PMID:40924759
- YBL094C: null, homozygous diploid, competitive growth PMID:16738548
- MRPS16 (mitochondrial 37S ribosomal protein bS16m MRPS16): null, homozygous diploid, competitive growth PMID:16738548
- YIL092W: null, homozygous diploid, competitive growth PMID:16738548
- PTC3: null, homozygous diploid, competitive growth PMID:16738548
- EMA17: null, homozygous diploid, competitive growth PMID:16738548
- MTM1: null, homozygous diploid, competitive growth PMID:16738548
- TMA108: null, homozygous diploid, competitive growth PMID:16738548
- RTC3: null, homozygous diploid, competitive growth PMID:16738548
- CST6: null, classical genetics PMID:27143390
- PDP3: null, homozygous diploid, competitive growth PMID:16738548
- SPP1: null, homozygous diploid, competitive growth PMID:16738548
- PBS2: null, homozygous diploid, competitive growth PMID:16738548; null, classical genetics PMID:27554843
- CCW14: null, homozygous diploid, competitive growth PMID:16738548
- XYL2: null, systematic mutation set PMID:11816028
- RPL25: null, heterozygous diploid, systematic mutation set PMID:24410772
- YAF9: null, homozygous diploid, competitive growth PMID:16738548
- RPO31: null, heterozygous diploid, systematic mutation set PMID:24410772
- BUD19: null, homozygous diploid PMID:16989656
- TRR2: null, classical genetics PMID:10037727; null, classical genetics PMID:19332553; null, heterozygous diploid, systematic mutation set PMID:24410772
- ATP17: null, homozygous diploid, competitive growth PMID:16738548
- SWF1: null, homozygous diploid PMID:16989656
- YIM1: null, homozygous diploid, systematic mutation set, 1 hour treatment PMID:12077312
- IAI11: null, homozygous diploid, competitive growth PMID:16738548
- PIN4: null, homozygous diploid, competitive growth PMID:16738548; null, systematic mutation set PMID:11816028
- MRPL7: null, homozygous diploid, competitive growth PMID:16738548
- VPS45 (Vps45p): null, homozygous diploid PMID:16989656
- MRP51: null, homozygous diploid, competitive growth PMID:16738548
- PRM5: null, homozygous diploid, competitive growth PMID:16738548
- PNC1: null, classical genetics PMID:17110466
- RNR1: null, systematic mutation set, decreased growth in 2 mM H2O2 PMID:15641941
- YDR149C: null, homozygous diploid, competitive growth PMID:16738548
- PRO2: null, systematic mutation set, decreased growth in 2 mM H2O2 PMID:15641941
- BNI1 (formin BNI1): null, homozygous diploid, competitive growth PMID:16738548
- CTA1: null, classical genetics PMID:17387467; null, heterozygous diploid, systematic mutation set PMID:24410772; null, classical genetics, severe growth impairment; significantly rescued in the ecm19-Δ cta1-Δ double mutant PMID:41269904
- YBL044W: null, homozygous diploid, competitive growth PMID:16738548
- MIP1: null, homozygous diploid, competitive growth PMID:16738548
- COX11: null, classical genetics PMID:16524911; null, homozygous diploid, competitive growth PMID:16738548; null, classical genetics PMID:17430883; 2 more
- DFP2: null, systematic mutation set PMID:19638689
- MDS3: null, systematic mutation set PMID:11816028
- YJL070C: null, homozygous diploid, competitive growth PMID:16738548
- BST1: null, homozygous diploid, competitive growth PMID:16738548
- COQ4: null, homozygous diploid, competitive growth PMID:16738548
- PHO80: null, classical genetics, severe reduction in growth in the presence of oxidative stress induced by H2O2 PMID:37574219
- TPO1: overexpression, classical genetics PMID:24136413
- SRV2: null, systematic mutation set PMID:19638689
- OXR1: null, classical genetics PMID:11114193
- COX6: null, homozygous diploid, competitive growth PMID:16738548
- NUS1: null, heterozygous diploid, systematic mutation set PMID:24410772
- GDE1: null, homozygous diploid, competitive growth PMID:16738548
- NOP9: null, heterozygous diploid, systematic mutation set PMID:24410772
- YPC1: null, systematic mutation set PMID:11816028
- ABP1: null, homozygous diploid, competitive growth PMID:16738548
- EMP46: null, systematic mutation set PMID:11816028
- SDH2: null, classical genetics, galactose PMID:17884808
- CPR2 (peptidylprolyl isomerase CPR2): null, homozygous diploid, competitive growth PMID:16738548
- BNA6: null, classical genetics PMID:17110466
- CAF16: null, homozygous diploid, competitive growth PMID:16738548
- RVB2: null, heterozygous diploid, systematic mutation set PMID:24410772
- AIM46: null, homozygous diploid, competitive growth PMID:16738548
- HRK1: null, homozygous diploid, competitive growth PMID:16738548
- SWI6: null, homozygous diploid, competitive growth PMID:16738548; null, classical genetics PMID:21147769
- GRE2: null, systematic mutation set PMID:11816028
- RPA34: null, systematic mutation set PMID:11816028
- VMA7: null, systematic mutation set, fails to grow in 2 mM H2O2 PMID:15641941; null, homozygous diploid PMID:16989656
- COQ1: null, homozygous diploid, competitive growth PMID:16738548
- FCF1: null, heterozygous diploid, systematic mutation set PMID:24410772
- DDC1: null, homozygous diploid, competitive growth PMID:16738548
- YAP1: null, classical genetics PMID:7565103; null, classical genetics PMID:16219769; null, homozygous diploid, competitive growth PMID:16738548; 9 more
- MRPL28: null, homozygous diploid, competitive growth PMID:16738548
- OXA1: null, systematic mutation set PMID:19638689
- YGR016C-A: null, classical genetics PMID:37164009
- ATG8 (ubiquitin-like protein ATG8): null, homozygous diploid, competitive growth PMID:16738548; null, classical genetics, time- and dose-dependent reduction in viability in null mutants treated with H2O2; 30 μM astaxanthin PMID:41257064
- NCR1: null, classical genetics, 9% viable versus 24% for wild-type; also observed in W303 background PMID:24286211; null, classical genetics PMID:28988886; null, classical genetics, post-diauxic shift, increased sensitivity to hydrogen peroxide in respiratory cells (post-diauxic shift); suppressed by  PMID:37047194
- CYC8: null, systematic mutation set, decreased growth in 2 mM H2O2 PMID:15641941; null, classical genetics PMID:35123133
- TRM11: null, systematic mutation set PMID:11816028
- RAS2: null, classical genetics PMID:32641451; overexpression, classical genetics, overexpression of the S225 non-phosphorylatable, constitutively active allele of RAS2 results in sig PMID:38002301; overexpression, classical genetics, overexpression of the S225 phosphomimetic, constitutively active allele of RAS2 results in significa PMID:38002301; 1 more
